resistance to chemicals: decreased (sanguinarine)
Saccharomyces cerevisiae S288C, Saccharomyces Genome Database phenotype annotations

Parent terms: is a resistance to chemicals: decreased

Genes whose perturbation gives this phenotype (3):
- DUF1 (Duf1p): null, large-scale survey PMID:10407277
- IRC8 (Irc8p): null, large-scale survey PMID:10407277
- RTT106 (Rtt106p): null, large-scale survey PMID:10407277
